Organism: Homo sapiens
Source: MSigDB 2026.2.Hs, BioCarta pathways

Members (17):
- ADCY1 (adenylate cyclase 1)
- ARRB1 (arrestin beta 1)
- DNM1 (dynamin 1)
- FGR (FGR proto-oncogene, Src family tyrosine kinase)
- GNAS (GNAS complex locus)
- GRK2 (G protein-coupled receptor kinase 2)
- HCK (HCK proto-oncogene, Src family tyrosine kinase)
- HRAS (HRas proto-oncogene, GTPase)
- KCNA1 (potassium voltage-gated channel subfamily A member 1)
- KCNA2 (potassium voltage-gated channel subfamily A member 2)
- KCNA3 (potassium voltage-gated channel subfamily A member 3)
- MAP2K1 (mitogen-activated protein kinase kinase 1)
- MAP2K2 (mitogen-activated protein kinase kinase 2)
- MAPK1 (mitogen-activated protein kinase 1)
- MAPK3 (mitogen-activated protein kinase 3)
- PLCB1 (phospholipase C beta 1)
- RAF1 (Raf-1 proto-oncogene, serine/threonine kinase)

Gene list: BIOCARTA_BARRESTIN_SRC_PATHWAY
Roles of b-arrestin-dependent Recruitment of Src Kinases in GPCR Signaling. The binding of -arrestins to agonist-occupied GPCRs coincides with the recruitment of Src family tyrosine kinases, including c-Src, Hck and c-Fgr (Src-TK), to the receptor-arrestin complex. Several signaling events have been reported to involve -arrestin-dependent Src recruitment. These include the regulation of clathrin-dependent 2-adrenergic receptor endocytosis by tyrosine phosphorylation of dynamin, Ras-dependent activation of the ERK1/2 MAP kinase cascade and stimulation of cell proliferation by 2-adrenergic and neurokinin NK1 receptors, and stimulation of chemokine CXCR1 receptor-mediated neutrophil degranulation
